Organism: Xenopus laevis
Source: Alliance of Genome Resources disease annotations
Evidence codes: IEA electronic annotation

Associated genes (2):
- adamtsl4.S (ADAMTS like 4 S homeolog): implicated via orthology, IEA based on ADAMTSL4 (Hsa)
- adamtsl4.L (ADAMTS like 4 L homeolog): implicated via orthology, IEA based on ADAMTSL4 (Hsa)

Disease: ectopia lentis with ectopia of pupil
An eye disease characterized by displacement of the lenses and the pupils in association with other ocular anomalies that has material basis in homozygous or compound heterozygous mutation mutation in the ADAMTSL4 gene on chromosome 1q21.2.
Identifier: DOID:0111648
Synonyms: ectopia lentis et pupillae
Parent terms: is a autosomal recessive disease; is a pupil disease; is a Ectopia Lentis
